Organism: Homo sapiens
Source: ChEA3 tissue library, hematopoietic
Content: genes co-expressed with the factor in samples of this tissue

Co-expressed genes (300):
FOSL2, SLC1A3, PLEKHM2, OSTF1P1, CTD-2351A8.1, NFU1P2, HMGB1P19, MEGF8, RP11-18O15.1, SLC9C1, RP11-111G20.3, MIDN, MCL1, FASTK, AC009310.1, DYRK1A, CLUHP6, BTG1, JUNB, YWHAQP9, ZC3H12A, SNN, CRYGFP, MAFG, PPP1R15A,
RAB20, ZFP36, RP11-335M9.1, ATP11A, SLC47A1P1, ZNF971P, IER2, SNRPCP13, OR51I2, STX11, PRELID3BP11, OXER1, RPS24P12, IFFO2, CSRNP1, RALGDS, APLP2, OSGIN2, RAD23BP1, RP11-274B18.3, BCL6, FBRS, ITIH4, PNLDC1, IRS2,
RARA, NUTF2P3, FMNL1, SPI1, EFHD2, ELF4, JUN, CDKN1B, PFKFB3, KLF13, RELT, KLF6, CHMP4B, RIN3, ANXA1, GABARAPL1, NFIL3, POFUT2, PER1, MMP16, ARL8A, VSIR, H1-10, SLITRK2, GTPBP1,
PIM3, SLC6A6, RFLNB, BTAF1, TRIB1, GADD45B, TNFAIP3, OR4A45P, FOSB, UBALD1, CCNL1, DCAF11, SBNO2, PTGER4, WDR45B, ZNF431, PLAUR, RAB5C, SNRPCP9, RASGRP2, FURIN, VIM, CYP4F33P, TLR2, MBD6,
LRRC66, C10orf90, MARK2, ANAPC2, POC1B-GALNT4, RNF166, MAPKAPK2, APOBR, PPP3R1, VASP, PTP4A1, ADAM20P3, PNPLA2, METRNL, MEF2D, RP1-229K20.5, KLF2, MID1IP1, DUSP1, TNFRSF14, CHPF2, TMEM170B, SLC25A23, GAS2L2, ARRB2,
HLA-B, BRD2, UBC, MYADM, PREX1, TRPM2, TP53INP2, MAPK7, GRINA, TREM1, TGOLN2, ITGB2, ZFAND5, CEBPB, LTB4R2, ZYX, ARHGAP4, CLCN7, SRGN, INPPL1, GRK2, LYZ, JUND, CTDNEP1, PELI1,
CARMIL3, THEMIS2, UBXN11, ATF3, TEPSIN, RP11-488L18.4, ATXN7L3, CLASRP, CTSZ, ADAM8, ARHGEF1, NBEAL2, TLR4, HNRNPL, CITED2, FLNA, ZBTB7B, BCL3, GMIP, FUT4, AP5B1, MAFB, RP1-139D8.6, ACSL1, EMILIN2,
ICAM1, ANKLE2, ANKRD30BP1, LMNA, USP9YP10, KLF7, OTUD1, SUN2, PLEKHO2, PBX2, ARHGAP45, ADAM11, AC005077.7, AHNAK, BHLHE40, WAS, OR51A3P, MAP7D1, FRAT1, STAC3, TIPARP, SSH3, CAMK2D, ACADVL, RHOB,
PPP1R15B, UCKL1, CIC, MYO1F, SPATA2L, RP11-39C10.1, THRA, MAPK8IP3, AC087392.1, AKIRIN2, TCIRG1, CSNK1D, NPEPL1, PRMT2IP, NFKBIA, TMEM259, EHD1, SH3BP1, REXO1, DDX3X, DCAF15, OSBPL5, LRCH4, MAN2B1, GRN,
ZBTB47, PLPPR2, RNF40, IL13RA1, SLC75A1, GAS7, AC093162.5, SGK1, CCDC88B, PSG3, CSNK1G2, RELA, KCNQ1, CDK3, SNAI1, NFKBIZ, RP11-255M6.1, CSTA, ARFGAP1, RP11-308N19.5, CYBA, GPCPD1, ABHD17A, HLA-C, MMGT1,
WASH5P, BTG2, SH3BP2, SIRPA, HSPA5, OGFR, MYO15B, OS9, PLK3, SRRM2, ATXN1L, RAP1GAP2, DMXL2, UBAP1, CTSD, KIFC2, TSC22D3, UBXN8, ITGAM, RP5-1118D24.2, ARHGAP30, NFAM1, CARD9, ETS2, GJC3,
TET3, UBALD2, MXD1, ZSWIM2, AHR, ACTR1B, MTCH1, SRSF5, PPP1R9B, PRRG2, RGCC, CDKN1A, KDM6B, PHF1, RP11-183C12.1, MAP2K3, AKAP17A, CEBPA, SF1, G0S2, MYL6BP1, HEXB, MYO9B, IMPDH1, SLC36A1

Transcription factor: GZF1 (GDNF inducible zinc finger protein 1)
